GO term: positive regulation of T cell cytokine production
Species: Mus musculus
Database: Gene Ontology annotations
Description: Any process that activates or increases the frequency, rate, or extent of T cell cytokine production.
Identifier: GO:0002726
Synonyms: positive regulation of T lymphocyte cytokine production; positive regulation of T-cell cytokine production; positive regulation of T-lymphocyte cytokine production; up regulation of T cell cytokine production; up-regulation of T cell cytokine production; upregulation of T cell cytokine production
Parent terms: is a positive regulation of T cell mediated immunity; is a positive regulation of cytokine production involved in immune response; is a regulation of T cell cytokine production
Regulates: positively regulates T cell cytokine production
Child terms with annotated genes: positive regulation of T-helper 2 cell cytokine production (9); positive regulation of T-helper 1 cell cytokine production (8)
Aspect: biological process
Evidence codes: IBA biological aspect of ancestor; IDA direct assay; IEA electronic annotation; IMP mutant phenotype; ISO sequence orthology

Genes annotated directly (7):
- Ifng (interferon gamma): acts upstream of or within, ISO
- Nmur1 (neuromedin U receptor 1): involved in, IDA PMID:15585845
- Sash3 (SAM and SH3 domain containing 3): acts upstream of or within, IMP (positively regulates T cell cytokine production) PMID:16227612
- Sectm1a (secreted and transmembrane 1A): acts upstream of or within, ISO | involved in, IBA; ISO
- Sectm1b (secreted and transmembrane 1B): acts upstream of or within, ISO | involved in, IBA; ISO
- Tnfsf4 (tumor necrosis factor (ligand) superfamily, member 4): involved in, IDA PMID:18354165; IDA PMID:9670042
- Xcl1 (chemokine (C motif) ligand 1): involved in, IDA PMID:9029087

Genes annotated directly: involved in, IEA; ISO (6):
Malt1, Traf6, Map3k7, Traf2, B2m, Fzd5

Genes annotated directly: involved in, ISO (4):
Cd55b, Cd55, Cd7, Nmu

Further genes annotated to more specific terms (15):
Dennd1b, Tbx21, Slamf1, Il18, Il18r1, Rsad2, Il1r1, Cd81, Gata3, Nlrp3, Il4, Il6, Il1b, Arid5a, Prkcz
